Organism: Mus musculus (genes given as human orthologs)
Source: Harmonizome dataset MPO Gene-Phenotype Associations
Set type: phenotype
Association: gene-phenotype associations from phenotyping studies of knockout mice
Measurement: association by various assays depending on phenotype

Genes (425):
ADARB1, ADCY1, ADCY8, ADCYAP1R1, ADD2, ADORA1, ADRA1D, AFF2, AFM, AGRN, AKAP5, AKT1, ALDH3A2, AP3M2, APBA1, APP, ARC, ARF4, ARHGEF6, ARHGEF9, ASIC1, ATAD1, ATF7, ATP1A3, ATRX,
ATXN1, ATXN7, AVPR1A, B3GAT1, BACE1, BAIAP2, BCAN, BDNF, BSN, BTBD9, C1QA, CA7, CACNA1A, CACNA1B, CACNA1C, CACNA2D1, CACNB3, CACNB4, CACNG2, CACNG4, CACNG8, CADPS, CALB2, CALCB, CALY,
CAMK2A, CAMK2B, CAMK4, CAMKK2, CAPRIN1, CBLN1, CC2D1A, CCK, CCKBR, CCR7, CD247, CD44, CD47, CDH8, CDK5R1, CHRD, CHRM1, CHRM2, CHRM3, CHRM4, CHRNA2, CHRNA3, CHRNA4, CHRNA7, CHRNA9,
CHRNB2, CHST10, CHST3, CIB2, CKMT1A, CLCN3, CLSTN3, CNGA2, CNIH2, CNR1, CNTNAP4, CPEB1, CPEB3, CPLX1, CPLX2, CREB1, CRMP1, CSPG5, CTNNA2, CTNNB1, CTNND2, CTSC, CYBB, CYFIP2, DACT1,
DAGLA, DAPK1, DCX, DGCR8, DGKB, DGKE, DHCR7, DISC1, DLG2, DLG3, DLG4, DLGAP3, DNER, DNM1, DOC2A, DOC2B, DPP6, DPYSL4, DPYSL5, DRD2, DSCAML1, DVL1, EFNA3, EFNB3, EGR3,
EHMT1, EIF2AK4, EIF4EBP2, ELMOD1, EN1, EPHA4, EPS8, ERBB4, ERC2, ESR2, FABP7, FAM20C, FBXL20, FBXO11, FGF14, FGF22, FGF7, FMR1, FOSB, FOXP2, FXR2, FYN, FZD3, FZR1, GABBR1,
GABBR2, GABRA1, GABRA2, GABRA3, GABRA4, GABRA5, GABRB2, GABRB3, GABRD, GABRG2, GABRQ, GAD1, GAL, GDI1, GFAP, GIT1, GJD2, GLRA1, GLRA2, GLRA3, GNAI1, GNAQ, GNB1L, GPR37, GRIA1,
GRIA2, GRIA3, GRIA4, GRID2, GRID2IP, GRIK1, GRIK2, GRIK3, GRIK4, GRIK5, GRIN1, GRIN2A, GRIN2B, GRIN2C, GRIN3A, GRK5, GRM1, GRM2, GRM4, GRM5, GRM7, GRM8, GRN, GSK3B, HDAC2,
HMGN1, HMGN3, HMGN5, HOMER1, HTR1F, HTR2C, ICAM5, IL1RAPL1, IMPA2, INPP4A, IQSEC1, ITM2B, ITPKA, ITPR1, KALRN, KCNA1, KCNA2, KCNAB1, KCNH3, KCNIP3, KCNJ6, KCNMA1, KCNN2, KCNQ2, KDM8,
KIDINS220, KIF17, KLK8, KSR1, LAMA2, LEPR, LGI1, LHX6, LIMK1, LPAR1, LRP8, LRRC7, LRRTM4, LYPD1, MADD, MAN2B1, MAPK3, MAPK8IP1, MAPK8IP2, MAPK8IP3, MAPK9, MAPT, MAS1, MAT2A, MBD1,
MBP, MDK, MECOM, MECP2, MIB2, MMP9, MPI, MYO5A, NBEA, NCAN, NCF1, NEDD4, NELL2, NETO1, NLGN1, NLGN3, NOS1, NOVA2, NPAS4, NPC1, NPPC, NPTN, NRCAM, NRG1, NRGN,
NRN1, NRXN1, NRXN2, NRXN3, NTRK2, NTSR1, NTSR2, OPHN1, OPRL1, OPRM1, OTOF, P2RX4, PAK3, PARK7, PAX6, PCDH17, PCLO, PDLIM5, PFN2, PICK1, PINK1, PIP5K1C, PLAT, PLCB1, PLCB4,
PLPPR4, POMK, PPM1G, PPP1R1A, PPP1R9A, PPP1R9B, PPP2R5D, PREP, PRKACB, PRKAR1B, PRKCG, PRNP, PSAP, PTEN, PTGER2, PTGS2, PTN, PTPN4, PTPRD, PTPRZ1, RAB3A, RAB3GAP1, RALBP1, RARB, RASGRF1,
RAVER1, RETREG3, RGS14, RIMS1, RIN1, RNF103, RORA, RPS6KA3, RPS6KA5, RUNX3, RYR3, S1PR2, S1PR4, SCN11A, SCN1A, SCN9A, SCT, SEMA3E, SEPTIN5, SERPINE2, SETMAR, SEZ6, SHANK1, SHANK2, SHANK3,
SHC1, SLC12A6, SLC17A6, SLC17A7, SLC18A2, SLC1A3, SLC24A2, SLC29A1, SLC2A3, SLC32A1, SLC6A1, SLC6A2, SLC6A3, SLC6A5, SLC6A9, SLC7A10, SLC8A2, SNAP25, SNCA, SORCS3, SP4, SPRED1, SPTBN2, SRGAP3, SRR,
SST, ST8SIA4, STX1A, STX1B, STXBP5, SV2A, SYDE1, SYN1, SYN2, SYN3, SYNGAP1, SYNGR1, SYNJ1, SYNPO, SYT1, SYT2, SYT5, TAAR1, TAMALIN, TBX1, THY1, TIMP2, TMOD2, TNC, TNFRSF1A,
TNFRSF1B, TNIK, TRIB2, TRIM3, TRPC3, TRPC5, TRPV1, TSC2, TYROBP, UBE3A, UCHL1, UNC13A, UNC13C, USP14, VAMP2, VDAC1, VDR, VGF, VLDLR, VPS54, WASF1, WWC1, ZDHHC17, ZDHHC8, ZIC2

Set: abnormal cns synaptic transmission
defect in the communication from a neuron to a target across a synapse in the central nervous system (Mammalian Phenotype Ontology, MP_0002206)
Link: http://www.informatics.jax.org/searches/Phat.cgi?id=MP:0002206
